# GO0007193 adenylate cyclase inhibiting g protein coupled receptor signaling pathway

Organism: Rattus norvegicus
Source: miEAA, miRWalk GO mature

microRNAs (3):
rno-miR-150-5p, rno-miR-290, rno-miR-342-3p
